KRBOX1-AS1
Homo sapiens, Enrichr library lncHUB lncRNA Co-Expression

Set type: genes whose expression correlates most with the named gene across public RNA-seq samples
Resource: https://amp.pharm.mssm.edu/lnchub/

Genes (100):
- A3GALT2 (alpha 1,3-galactosyltransferase 2)
- ABHD8 (abhydrolase domain containing 8)
- ADAM32 (ADAM metallopeptidase domain 32)
- AGBL5 (AGBL carboxypeptidase 5)
- AKAP19 (A-kinase anchoring protein 19)
- ARIH2OS (ARIH2 opposite strand lncRNA)
- BANF1 (barrier to autointegration nuclear assembly factor 1)
- BOLL (boule RNA binding protein)
- BTF3L4 (basic transcription factor 3 like 4)
- C11orf68 (chromosome 11 open reading frame 68)
- C19orf53 (chromosome 19 open reading frame 53)
- C1GALT1C1L (C1GALT1 specific chaperone 1 like)
- C5orf34 (chromosome 5 open reading frame 34)
- CALHM2 (calcium homeostasis modulator family member 2)
- CCIN (calicin)
- CDKN2A (cyclin dependent kinase inhibitor 2A)
- CTXN1 (cortexin 1)
- DOK5 (docking protein 5)
- DSPP (dentin sialophosphoprotein)
- EIF1B (eukaryotic translation initiation factor 1B)
- ERI3 (ERI1 exoribonuclease family member 3)
- ERV3-1 (endogenous retrovirus group 3 member 1, envelope)
- FAM218A (family with sequence similarity 218 member A)
- FIBP (FGF1 intracellular binding protein)
- FUZ (fuzzy planar cell polarity protein)
- FZD3 (frizzled class receptor 3)
- GARIN5A (golgi associated RAB2 interactor 5A)
- GET3 (guided entry of tail-anchored proteins factor 3, ATPase)
- GLRA1 (glycine receptor alpha 1)
- GPR137C (G protein-coupled receptor 137C)
- HIKESHI (heat shock protein nuclear import factor hikeshi)
- HOXC4 (homeobox C4)
- HOXC5 (homeobox C5)
- HOXD3 (homeobox D3)
- HOXD4 (homeobox D4)
- IFT22 (intraflagellar transport 22)
- IRF2BPL (interferon regulatory factor 2 binding protein like)
- KCNK15 (potassium two pore domain channel subfamily K member 15)
- KLHL14 (kelch like family member 14)
- KRABD1 (KRAB domain containing 1)
- LDOC1 (LDOC1 regulator of NFKB signaling)
- LSM3 (LSM3 homolog, U6 small nuclear RNA and mRNA degradation associated)
- MAMSTR (MEF2 activating motif and SAP domain containing transcriptional regulator)
- MEIS1 (Meis homeobox 1)
- MUC16 (mucin 16, cell surface associated)
- MYL6B (myosin light chain 6B)
- NBDY (negative regulator of P-body association)
- NDUFS8 (NADH:ubiquinone oxidoreductase core subunit S8)
- NPR1 (natriuretic peptide receptor 1)
- NRSN2 (neurensin 2)
- OR10D3 (olfactory receptor family 10 subfamily D member 3)
- OR2A14 (olfactory receptor family 2 subfamily A member 14)
- OR2A2 (olfactory receptor family 2 subfamily A member 2)
- OR8D2 (olfactory receptor family 8 subfamily D member 2)
- OST4 (oligosaccharyltransferase complex subunit 4, non-catalytic)
- PINLYP (phospholipase A2 inhibitor and LY6/PLAUR domain containing)
- POLR2J (RNA polymerase II subunit J)
- POMGNT2 (protein O-linked mannose N-acetylglucosaminyltransferase 2 (beta 1,4-))
- PRAF2 (PRA1 domain family member 2)
- RAB11B (RAB11B, member RAS oncogene family)
- RCN2 (reticulocalbin 2)
- RHEB (Ras homolog, mTORC1 binding)
- SLC25A38 (solute carrier family 25 member 38)
- SMARCD3 (SWI/SNF related BAF chromatin remodeling complex subunit D3)
- SOX12 (SRY-box transcription factor 12)
- SPACA6 (sperm acrosome associated 6)
- SPRY3 (sprouty RTK signaling antagonist 3)
- STMP1 (short transmembrane mitochondrial protein 1)
- TADA3 (transcriptional adaptor 3)
- TCEA2 (transcription elongation factor A2)
- THAP10 (THAP domain containing 10)
- THAP8 (THAP domain containing 8)
- TMA7 (translation machinery associated 7 homolog)
- TMEM179B (transmembrane protein 179B)
- TXNDC8 (thioredoxin domain containing 8)
- UBE2E2 (ubiquitin conjugating enzyme E2 E2)
- WDR45 (WD repeat domain 45)
- WT1 (WT1 transcription factor)
- ZBED11 (zinc finger BED-type containing 11)
- ZBTB46 (zinc finger and BTB domain containing 46)
- ZFP82 (ZFP82 zinc finger protein)
- ZKSCAN7 (zinc finger with KRAB and SCAN domains 7)
- ZNF250 (zinc finger protein 250)
- ZNF257 (zinc finger protein 257)
- ZNF414 (zinc finger protein 414)
- ZNF415 (zinc finger protein 415)
- ZNF454 (zinc finger protein 454)
- ZNF501 (zinc finger protein 501)
- ZNF502 (zinc finger protein 502)
- ZNF503 (zinc finger protein 503)
- ZNF579 (zinc finger protein 579)
- ZNF580 (zinc finger protein 580)
- ZNF599 (zinc finger protein 599)
- ZNF662 (zinc finger protein 662)
- ZNF665 (zinc finger protein 665)
- ZNF677 (zinc finger protein 677)
- ZNF709 (zinc finger protein 709)
- ZNF738 (zinc finger protein 738)
- ZNF835 (zinc finger protein 835)
- ZSCAN1 (zinc finger and SCAN domain containing 1)
